Organism: Homo sapiens
Source: Harmonizome dataset GO Cellular Component Annotations 2015
Set type: cellular component

Genes (7):
BRPF1, KAT6B, MEAF6, BRPF3, KAT6A, BRD1, ING5

Set: moz/morf histone acetyltransferase complex
A histone acetyltransferase complex that has histone H3 acetyltransferase and coactivator activities. Subunits of the human complex include MYST3/MOZ, MYST4/MORF, ING5, EAF6 and one of BRPF1, BRD1/BRPF2 and BRPF3. (Gene Ontology, GO_0070776)
Link: http://amigo.geneontology.org/amigo/term/GO:0070776
